Transcription factor: TEAD1 (TEA domain transcription factor 1)
Species: Homo sapiens
Database: ChEA3 tissue library, osteoblast
Content: genes co-expressed with the factor in samples of this tissue

Co-expressed genes (300):
KIAA0232, PEAK1, RAB30, USP25, GALNT1, RALGAPB, ZNF621, ROCK2, VPS36, ARHGAP21, PGAP1, MIA3, ARHGEF12, SESTD1, PTPN21, LIMA1, NEO1, HEATR5A, INPP4A, ZNF664, SLC23A2, ZMYND11, NSD3, NF1, SGMS2,
AHNAK, LATS1, PTPRG, NR2C2, RIMKLB, CRTC3, ANKRD50, LPGAT1, HGSNAT, RANBP9, SCAF11, FAT4, SGMS1, GHR, FAM13B, GABPA, TMEM168, CMTR2, YTHDC2, AFAP1, CROT, DCAF17, DPP8, GSK3B, TRAPPC11,
TJP1, MAN1A2, FAM8A1, ZC3H12B, ZNF655, GTF2I, PIGK, SOS2, SPTAN1, FSTL1, FBXW2, BMPR2, UBTD2, ZKSCAN8, OTUD4, VN1R83P, CAMSAP2, PAXBP1, JAM3, PAFAH1B1, SEPTIN11, OR2C3, KIDINS220, TGFBR1, VDAC1P8,
CYP2U1, RCAN2, TRAM1, SLC30A4, AHCYL2, NCKAP1, ZFP28, AUTS2, TARBP1, PARVA, PRKD3, ZNF615, C6orf89, NIPBL, WDR35, ULK2, BRD10, FBN1, CTTNBP2NL, KIF28P, CGGBP1, QKI, SLC4A4, TNKS2, ALCAM,
NOD1, ARHGEF10, FKTN, EYA4, HYCC2, KAZN, FBXO11, SEL1L, RBMS1, DSTNP1, KIAA1217, DAG1, SLC30A1, KDM1B, ANK2, ATP11B, ZBED3, ZNF354C, DPY19L3, SLC38A2, HIVEP1, NEK1, PPM1A, CALHM5, TSSK4,
FBXL17, KCND3, SLC12A1, IDE, KRAS, FHIP2A, CDC42BPA, SIPA1L1, SP1, MYSM1, LRRC37A16P, HIPK1, ITGBL1, TTC28, MYO6, DICER1, AKAP11, AGL, CLCC1, MDGA1, NPR3, SUN1, MEGF9, RAPH1, FEM1B,
RNF19A, PRKAR1A, ZNF10, ATRN, SERAC1, ETAA1, NAPEPLD, PABIR1, NAP1L3, ZNF25, TIMP2, SON, TASOR2, ZNF81, ZNF594, MDFIC, WNK1, ADD3, NCOA1, PER3, DSTYK, HMCN1, DNAH10OS, KCTD3, ZHX1,
IGF1R, SLC5A9, NHLRC2, ELK4, KIF1B, MAN2A1, FZD7, MON2, EIF4G3, FGF14, PAPSS1, ECM2, BPTF, OLFML2A, KLHL9, KLHL20, ZIC4, ZNF507, BMPR1A, OLFML1, ARHGAP5, ZNF704, HSPG2, DOP1A, RC3H2,
FAM20B, ZNF441, ALDH1L2, HDAC4, ARHGAP28, ZMAT3, MPDZ, SOS1, TBCEL, RALGAPA1, LURAP1L, GNAQ, BICRAL, TMEM43, PLEKHG4, RAB3GAP1, RAF1, ZNF449, FAM120A, CCPG1, TSTD2, MAP9, SSPN, ZFYVE16, RAB11FIP2,
NKTR, SPTBN1, RP11-295P9.13, ZFP3, ABLIM1, SCYL2, PHKB, ZNF418, CCDC39, TTBK2, PRDM2, CFAP97, RCBTB1, BMS1P3, TAF1, ZNF17, TMEM170B, LATS2, OGA, ERCC6, MAPK1, NAB1, RIMOC1, SMG1, ZFHX4,
TMEM50B, DESI2, PLEKHA8, PREPL, RCBTB2, PRRX1, RP11-835E18.4, TMED10, CEP290, NAALADL2, MID1, ESYT2, PLCE1, FLRT3, FCHSD2, PDE5A, ZNF181, YAP1, PDIK1L, SLC39A10, FYRD1, SOX6, PLEKHM3, SH3YL1, KLF3,
BACE1, FPGT, ZNF300, COL14A1, ZNF491, ALS2, PDZD8, TBC1D5, WASF1, DNAJC10, ZNF12, C21orf140, MARCHF1, HCFC2, SMIM14, RP11-96C23.11, ZNF623, KIAA1671, ANKRD6, FNBP1, SLC9A6, CCN2, INSYN1, MAP3K7, LHFPL6
